# Placental Steroid Sulfatase Deficiency

Organism: Homo sapiens
Source: DisGeNET, all sources
Class: Disease or Syndrome

Score 0.3 or more (1):
- STS (steroid sulfatase)

Score below 0.1, mostly text-mined (16):
- FLG (filaggrin)
- VCX3A (variable charge X-linked 3A)
- ANOS1 (anosmin 1)
- DHCR7 (7-dehydrocholesterol reductase)
- DMD (dystrophin)
- FMR1 (fragile X messenger ribonucleoprotein 1)
- IDS (iduronate 2-sulfatase)
- PSD (pleckstrin and Sec7 domain containing)
- BRD2 (bromodomain containing 2)
- SHBG (sex hormone binding globulin)
- TGM1 (transglutaminase 1)
- BEST1 (bestrophin 1)
- PUDP (pseudouridine 5'-phosphatase)
- VCX (variable charge X-linked)
- SUMF1 (sulfatase modifying factor 1)
- VCX3B (variable charge X-linked 3B)

UMLS: C2720163
